Organism: Mus musculus
Source: miEAA, NPInter mature

microRNAs (1):
mmu-miR-665-3p

microRNA set: NONMMUG006793
